Epithelial Squamous Dysplasia, Keratinizing Desquamative, of Urinary Tract
Rattus norvegicus, Rat Genome Database disease ontology annotations

Identifier: DOID:9001138
Parent terms: is a Skin Abnormalities; is a Growth Disorders; is a Multiple Abnormalities
Evidence codes: ISO sequence orthology

Genes annotated directly (1):
- Rarg (retinoic acid receptor, gamma): ISO from ClinVar
